# prephenate dehydratase activity

Organism: Pseudomonas aeruginosa PAO1
Source: Gene Ontology annotations
Aspect: molecular function
Evidence codes: IBA biological aspect of ancestor; IEA electronic annotation; ISS sequence or structural similarity

Catalysis of the reaction: prephenate = phenylpyruvate + H2O + CO2.

Genes annotated directly (2):
- pheA (bifunctional chorismate mutase/prephenate dehydratase): enables, IEA; ISS; IBA
- pheC (cyclohexadienyl dehydratase): enables, IEA

Identifier: GO:0004664
Parent terms: is a hydro-lyase activity
